Organism: Macaca mulatta
Source: Gene Ontology annotations
Aspect: molecular function
Evidence codes: IBA biological aspect of ancestor; IEA electronic annotation

Genes annotated directly (1):
- CS: enables, IEA; IBA

GO term: citrate synthase activity
Catalysis of the reaction: acetyl-CoA + H2O + oxaloacetate = citrate + CoA.
Identifier: GO:0036440
Synonyms: citrate (Re)-synthase activity; citrate (Si)-synthase activity
Parent terms: is a acyltransferase activity, acyl groups converted into alkyl on transfer
